# cysteine-type endopeptidase inhibitor activity involved in apoptotic process (GO:0043027)

Organism: Mus musculus
Source: miEAA, GO Annotations indirect mature

microRNAs (55):
mmu-miR-24-3p, mmu-miR-468-3p, mmu-miR-7a-2-3p, mmu-miR-297b-5p, mmu-miR-1199-5p, mmu-miR-709, mmu-miR-362-5p, mmu-miR-340-5p, mmu-miR-466g, mmu-miR-5119, mmu-miR-1195, mmu-miR-3072-3p, mmu-miR-363-5p, mmu-miR-181a-5p, mmu-miR-152-3p, mmu-miR-17-5p, mmu-miR-148b-3p, mmu-miR-1896, mmu-miR-5135, mmu-miR-3082-5p, mmu-miR-138-5p, mmu-miR-546, mmu-miR-717, mmu-miR-3473d, mmu-miR-7a-1-3p,
mmu-miR-384-3p, mmu-miR-466i-3p, mmu-miR-467f, mmu-miR-15a-5p, mmu-miR-148a-3p, mmu-miR-3097-3p, mmu-miR-466f-3p, mmu-miR-298-5p, mmu-miR-297a-5p, mmu-miR-292a-5p, mmu-miR-7b-5p, mmu-miR-425-5p, mmu-miR-30e-5p, mmu-miR-297c-5p, mmu-miR-3089-5p, mmu-miR-679-5p, mmu-miR-362-3p, mmu-miR-706, mmu-miR-329-3p, mmu-miR-875-5p, mmu-miR-3106-5p, mmu-miR-674-5p, mmu-miR-451a, mmu-miR-21a-3p, mmu-miR-1960,
mmu-miR-343, mmu-miR-881-3p, mmu-miR-3473c, mmu-miR-712-5p, mmu-miR-290a-5p
